# G protein-coupled UTP receptor activity

Organism: Canis lupus familiaris
Source: Gene Ontology annotations
Aspect: molecular function
Evidence codes: IBA biological aspect of ancestor; IEA electronic annotation

Combining with a nucleotide and transmitting the signal to a heterotrimeric G-protein complex to initiate a change in cell activity, activated by UTP.

Genes annotated directly (2):
- P2RY2 (purinergic receptor P2Y2): enables, IBA; IEA
- P2RY6 (pyrimidinergic receptor P2Y6): enables, IBA; IEA

Identifier: GO:0045030
Parent terms: is a G protein-coupled pyrimidinergic nucleotide receptor activity
